GO term: positive regulation of brain-derived neurotrophic factor receptor signaling pathway
Species: Rattus norvegicus
Database: Gene Ontology annotations
Description: Any process that activates or increases the frequency, rate or extent of signaling via the brain-derived neurotrophic factor receptor signaling pathway.
Identifier: GO:0031550
Synonyms: positive regulation of BDNF receptor signaling pathway; positive regulation of BDNF receptor signalling pathway; positive regulation of brain-derived neurotrophic factor receptor signalling pathway; up regulation of brain-derived neurotrophic factor receptor signaling pathway; up-regulation of brain-derived neurotrophic factor receptor signaling pathway; upregulation of brain-derived neurotrophic factor receptor signaling pathway
Parent terms: is a positive regulation of signal transduction; is a regulation of brain-derived neurotrophic factor receptor signaling pathway
Regulates: positively regulates brain-derived neurotrophic factor receptor signaling pathway
Aspect: biological process
Evidence codes: IMP mutant phenotype

Genes annotated directly (1):
- Slc2a4 (solute carrier family 2 member 4): acts upstream of or within, IMP PMID:27881773
